Set: UACC893
Species: Homo sapiens
Database: Harmonizome dataset CCLE Cell Line Gene CNV Profiles
Set type: cell line
Association: gene-cell line associations by copy number variation of gene across cell lines
Measurement: copy number variation by microarray

High copy number (1296):
TEN1-CDK3, NR1D1, OGFR, SLC17A9, NKAIN4, SNORD91B, SNORD91A, FBF1, THRA, TMEM94, MYO15B, COL9A3, TSR1, MIR124-3, TSEN54, CLUH, GALK1, H3-3B, LLGL2, ACOX1, NTSR1, PAFAH1B1, MIR4326, LINC00029, DIDO1,
MRGBP, OXER1, MSL1, METTL16, TEN1, EVPL, LINC01056, GID8, DPH3P1, TCFL5, TRIM47, LOC284009, ERLN, SMIM5, MTA3, BIRC7, MIR4738, MIR3196, BHLHE23, MNT, MED24, COL20A1, SRR, FLJ16779, HAAO,
ARFGAP1, TRIM65, LINC00659, CDK3, SGSM2, MRPL38, RECQL5, YTHDF1, CASKIN2, CSF3, LOC63930, HAR1B, HAR1A, SLCO4A1-AS1, SLCO4A1, PSMA7, SS18L1, LSM14B, MIR1257, MTG2, LINC01126, ZFP36L2, TAF4, RTN4RL1, CFAP36,
RPS27A, MTIF2, CLHC1, PRORSD1P, ERLEC1, CHAC2, MIR3682, GPR75, PSME4, PPP4R3B, PNPT1, MIR217, MIR216A, EFEMP1, CCDC85A, MIR216B, SAP30BP, ITGB4, FBXL20, RPA1, SMYD4, WDR81, SERPINF2, SERPINF1, FBXO10,
WBP2, UNC13D, UNK, RARA, CASC3, RAPGEFL1, HRH3, CDC6, WIPF2, MIR133A2, MIR1-1HG, MIR1-1, CRMA, THADA, MIR4758, RPS21, CABLES2, DPH1, OVCA2, MIR212, MIR132, HIC1, RBBP8NL, SMG6, RPS6KA2,
TSPYL6, GPR75-ASB3, ASB3, MIR4533, MIR646HG, CDH26, RPL23AP32, EDN3, MED1, PSMD3, GSDMB, GSDMA, ORMDL3, LRRC3C, LOC100506384, OSBPL2, ADRM1, PHACTR3, LAMA5, GATA5, RTN4, EML6, CIMIP6, GCNT7, RTF2,
FAM209B, FAM209A, AURKA, CASS4, CSTF1, MC3R, PPP1R3D, FAM217B, SYCP2, NELFCD, SLMO2-ATP5E, PRELID3B, TUBB1, CTSZ, ATP5F1E, VRK2, CBLN4, ZNF831, GNAS, OR10G3, SALL2, OR10G2, OR4E2, TFAP2C, AP1G2,
JPH4, DHRS2, ANKRD36, DHRS4-AS1, ZPBP2, SEPTIN9, NRL, DHRS4L1, CPNE6, CARMIL3, FITM1, DCAF11, EMC9, PSME2, PSME1, PCK2, RNF31, CHMP4A, NEDD8, NEDD8-MDP1, REC8, TM9SF1, IPO4, TGM1, GMPR2,
TSSK4, MDP1, TINF2, IRF9, TRIM49, DHRS4L2, FANCL, MIMS2, METTL3, APCDD1L, APCDD1L-DT, RAB22A, VAPB, MIR4325, CDK12, CEBPE, C14orf119, MIR296, MIR298, GNAS-AS1, NPEPL1, STX16-NPEPL1, STX16, MIR208B, ZFHX2,
THTPA, NGDN, CDH4, GPR6, CD164, CCDC162P, CDC40, WASF1, DHRS4, CMA1, CBLN3, RIPK3, NFATC4, KHNYN, SDR39U1, NYNRIN, ADCY4, RABGGTA, LTB4R, NOP9, CIDEB, LTB4R2, DHRS1, DAD1, SPO11,
MTRNR2L3, LINC00641, CHD8, SUPT16H, SNORD9, RPGRIP1, RAB2B, TOX4, SNORD8, PPP4R1L, HERC5, HERC6, PYURF, PIGY, OXA1L, PMEPA1, MIR4532, ZBP1, PCK1, CTCFL, MIR4707, PSMB5, CDH24, RBM23, C14orf93,
PSMB11, REM2, HAUS4, PRMT5, AJUBA, MMP14, ACIN1, MRPL52, LRP10, PPP1R1B, CIMIP1, NEUROD2, SLC7A8, SLC7A7, ZNF219, TMEM253, OR5AU1, ZBTB24, SMPD2, MICAL1, PPIL6, BCL2L2, PPP1R3E, PABPN1, BCL2L2-PABPN1,
MIR208A, SLC22A17, IL25, CMTM5, EFS, MYH6, HOMEZ, CTSG, GZMH, MAGED1, GSPT2, GZMB, EPM2A, FBXO30, RAB32, LOC100507557, TIGD2, HNRNPC, SHPRH, MANEA, ABHD4, RBM38, RAE1, EPB41L2, SMLR1,
AKAP7, GPRIN3, LINC01013, ARG1, CCN2, CTAGE9, MED23, OR2A4, ENPP3, BMP7, SPTBN1, RNASE13, TPPP2, NDRG2, RNASE7, RNASE8, ARHGEF40, FIG4, RNASE2, MYH7, METTL17, SLC39A2, FAM13A-AS1, KATNA1, ZC3H12D,
SUMO4, PPIL4, LRP11, NUP43, HERC3, NAP1L5, LOC100128176, UST, PCMT1, DOK5, TAAR9, TAAR6, TAAR8, STX7, FAM13A, ENPP1, TCAP, PNMT, STARD3, CCNYL1, MIR4775, FZD5, PLEKHM3, FUT9, MIR4540,
AK9, SPMIP9, EIF2AK3, THNSL2, FOXI3, TAB2, STXBP6, LINC00645, ENC1, GRM1, SMYD1, FABP1, KRCC1, MIR4780, LINC00839, ADAT2, NOVA1, MIR4307, ZNF366, GINM1, MIR5100, BMS1, MIEN1, MIR4728, GRB7,
IKZF3, METTL21A, CREB1, ZNF37BP, LOC153910, HIVEP2, MIR4804, TNPO1, RPIA, MIR4436A, ANKRD36BP2, MIR4803, BDP1, MAP1B, PTCD2, MRPS27, AMD1, LOC285740, NHSL1-AS1, MIR3145, HEBP2, NHSL1, CCDC28A, LOC100507462, ABRACL,
REPS1, CITED2, HECA, LOC645434, LOC100132735, STX11, SF3B5, HYMAI, PGAP3, PLAGL1, LTV1, ZC2HC1B, PBOV1, ARFGEF3, KATNBL1P6, ADGB, SAMD5, STXBP5, DDO, GFM2, NSA2, BTF3, FOXD1, PEX3, FUCA2,
TXLNB, NMBR, PMCHL2, VTA1, ADGRG6, ZNF33B, FOXG1, SASH1, LINC01277, LATS1, EBLN3P, MCCC2, LINC01551, GTF3C6, RPF2, GSTM2P1, CDK19, MIR5586, SLC22A16, TMEM89, SLC26A6, SLC35D3, ECT2L, NHEG1, IL20RA,
NCKIPSD, UQCRC1, PHACTR2, GCNT4, STXBP5-AS1, MARCKS, MROCKI, ACYP2, FAM169A, UTP15, ANKRA2, TMEM171, TMEM174, MIR4793, CELSR3, KCNG3, HDAC2, HS3ST5, EGLN3, ZBTB5, RFPL4B, ZCCHC7, COCH, LOC100506071, SLC16A10,
SNCA, SNCA-AS1, CARTPT, OLIG3, IL22RA2, MIR3668, IFNGR1, IP6K2, PARGP1, PERP, HUWE1, PARG, G2E3, SCFD1, MIR4465, LOC100130476, TNFAIP3, POLR1E, SLC60A2, CNTN5, ANKRD31, MOXD1, CD8A, CD8B, ARHGEF28,
UTRN, TSPAN13, RNF103, GRHPR, SLC25A21-AS1, FCHO2, RWDD1, CALHM5, CALHM4, CALHM6, TRAPPC3L, KPNA5, FAM162B, ZUP1, RSPH4A, TSPYL1, DSE, MIR624, AP4S1, STRN3, HECTD1, AGR2, BCLAF1, MTFR2, REV3L,
PDE7B, MAP7, HMGCR, MIR4503, EVPLL, ERBB2, TSPYL4, TRIML2, ZFP42, TRIML1, GPR33, DTD2, SPTSSA, ELOVL2-AS1, ELOVL2, TRAF3IP2-AS1, TRAF3IP2, ASF1A, MCM9, MIR548B, COL10A1, TPI1P3, FAM229B, CCN6, TUBE1,
LAMA4, VGLL2, RFX6, MIR4300, GPRC6A, NT5DC1, MIR511, AGR3, MAP3K5, PRCP, PRKD1, HEXB, LOC285762, FAM120C, HEATR5A, COX7A2L, ANAPC1P1, MMRN1, NUS1, CERT1, LINC02880, CCDC90B, CLEC18B, EED, UBAP1,
EML4, EAPP, FAM181B, CFL2, FAM184A, IGBP1P1, BAZ1A, ROS1, FRK, PCF11, ANKRD42, SNORA70E, RAB30-DT, DDIAS, PEX7, SPATA31F2P, FYN, MIPOL1, CDC42EP3, MAN1A1, ARHGAP5-AS1, CCDC89, CREBZF, TMEM126A, TMEM126B,
CCDC83, PAX9, PICALM, LOC100287632, HIKESHI, KIF24, SNX6, HSP90AA4P, GJA1, GOPC, DCBLD1, PAX5, ECHDC3, ITGB6, RBMS1, USP6NL, RNASE3, RAB30, SPATA31G1, DNAJB5, PHF24, CYP1B1, LINC00710, SFTA1P, CELF2-AS2,
RNASE2CP, LOC100288911, ATL2, BRD7P3, NUDT2, PHF8, TSTD3P, AKAP6, PSMA6, INSM2, NFKBIA, ARHGAP5, NKX2-8, NKX2-1, PRORP, PPP2R3C, FAM177A1, BRMS1L, PTCSC3, NUBPL, RALGAPA1, MCHR2-AS1, SLC35F1, HSF2, SERINC1,
CCDC81, LOC441666, UPF2, MIR4480, LOC283070, COQ3, PNISR, CYP1B1-AS1, USP45, GPATCH11, FEZ2, HEATR5B, FAXC, MCM10, STRN, PHYH, VIT, UCMA, ACTR3BP5, CAMK1D, C6orf58, CLVS2, CELF2, HNRNPLL, MYORG,
WNK3, NUDT5, TRDN, CCNC, FABP7, SMPDL3A, CEP85L, PROSER2-AS1, PROSER2, PRDM13, SYTL2, SFTA3, MBIP, TBC1D32, GEMIN6, LOC375196, MORN2, DHX57, ARHGEF33, SOS1, MCHR2, LINC00999, NPAS3, CDKL4, RRAGB,
CEBPZ, SULT6B1, CEBPZOS, EIF2AK2, OPTN, GALT, KIAA0408, MTCL3, UBQLN2, CCDC3, CCL21, SPATA31F1, CCL19, CCL27, IL11RA, THEMIS, FAM219A, ENHO, DNAI1, SPMIP6, CNTFR, ITIH6, RNF217-AS1, PRKD3, VCF2,
PAGE5, MTRNR2L10, USP51, FOXR2, MAGEH1, MIR4536-1, PAGE3, NDUFAF7, QPCT, CDC123, RMDN2, PLN, PRPF18, BEND7, SEPTIN14P20, SRP54, NRP1, ITGB1, PTF1A, LYZL2, SFMBT2, MAP3K8, MSRB2, HDDC2, LRP1B,
APBB1IP, FAM238B, PDSS1, FAM238A, GAD2, MIR708, MIR5579, CNTFR-AS1, SIGMAR1, ARID3C, DCTN3, RPP25L, RAB18, MAP4K3, PKIB, CRIM1, ITIH5, LOC100130992, EBLN1, POU3F2, FBXL4, RSPO3, CENPW, UQCRBP1, ZEB1-AS1,
KIF5B, RNF146, ECHDC1, SEPHS1, TSR2, FGD1, SNORA11, MAGED2, SLC8A1, MIR2113, MYO3A, PAGE2B, RPP38, RPP38-DT, RNF217, MASTL, YME1L1, ACBD5, LRRC37A6P, SIM1, SPAG6, LOC100499489, MIR548AL, TMEM135, DNAJC1,
MTPAP, PTCHD3, JCAD, PPIAP30, ITIH2, KIN, ATP5F1C, TAF3, GATA3-AS1, GPIHBP1, GATA3, ARMC3, PRKCQ-AS1, TPD52L1, PRKCQ, LHCGR, ACBD7, OLAH, LOC728730, MINDY3, KLF8, MIR603, MIR604, COMMD3, MIR4490,
ABI1, TMEM178A, PTCHD3P1, PTPRK, GPR158-AS1, MIR1915, MIR1915HG, TRIM64B, SKIDA1, PFKFB1, TRO, HEY2, GNL3L, LOC643623, FRMD4A, ALAS2, ARHGAP12, LYZL1, MIR938, PRSS23, FZD4, LOC100506368, OR7E2P, THUMPD2, FAM171A1,
NOX4, NMT2, ANKRD26, FBXO11, OTUD1, LY6E, LY6S-AS1, RAB38, GRM5-AS1, ARL5B, NSUN6, ITGA8, TYR, NEBL-AS1, ARHGAP21, FOXN2, PPP1R21, UBTFL1, COMMD3-BMI1, BMI1, FAAH2, TRMT11, SPIN3, ZNF438, PRTFDC1,
GJD4, STON1, THNSL1, ENKUR, LOC285074, CUBN, MIR1265, LOC100288748, APEX2, CEBPD, LINC00838, SLC25A21, PAGE2, CDNF, SUV39H2, HSPA14, ADGRB1, CALM2, LINC01121, C10orf67, FOLH1B, TRIM77, LRPPRC, MSH6, LINC01118,
MCFD2, JRK, TTC7A, LYPD2, SLURP1, THEM6, ARC, GML, CYP11B1, PSCA, LOC100288181, LY6K, CYP11B2, LY6E-DT, MIR4675, SEPTIN7P9, LINC01119, FBH1, ANKRD16, IL15RA, CTSC, LOC399715, MIR548AD, TPBGL, MIR3155B,
MIR3155A, FSHR, MTRNR2L7, RBM17, SLC39A12-AS1, MKX, RSU1, SLC39A12, ZNF33A, IL2RA, PTP4A3, NEBL, MROH5, NAALAD2, CHORDC1, LINC00293, GDI2, FZD8, MIR4683, LINC00707, ST8SIA6-AS1, TRDMT1, PLEKHF2, SLC8A1-AS1, MALAT1,
ZEB1, INTS8, ZNF33BP1, EPC1, STPG4, KCNK12, EPCAM, MIR559, DCLRE1C, MLLT10, FAM135B, LOC728819, LOC100500773, GDF6, DYNC2LI1, ABCG5, PLEKHH2, FAM107B, NEU3, SPIN2B, PCMTD2, LOC283922, HSD17B7P2, HACD1, SIX3,
PRKDC, SIX2, LOC100287846, GRM5, LY6H, ODAD2, GPR20, LINC01300, PREPL, PPM1B, MRC1, HELZ2, ZNF248, SLC3A1, FRG1, ARRB1, MIR326, ZNF25, ZNF37A, TSPYL5, CACNB2, MPP7, TENM4, UCN3, TUBAL3,
PFKFB3, CALML5, VIM, ESRP1, NDUFAF6, TP53INP1, MIR3150B, MIR3150A, CALML3, DENND3, NET1, SOX18, C20orf204, LINC00051, CCNE2, MIR4472-1, TSNARE1, LINC01298, RGS19, LKAAEAR1, NPBWR2, CHRAC1, PRPF6, ZNF512B, SAMD10,
UCKL1-AS1, PPDPF, LINC01060, BAMBI, ASB13, LINC00837, ABCG8, RNF169, XRRA1, TCEA2, SPIN2A, OR2AT4, GRIK2, FNDC11, PTK6, SRMS, MYT1, NARS2, MIR875, MIR599, SLC45A4, CAMKMT, WAC-AS1, EEF1A2, SRBD1,
GMEB2, CHRNA4, HINT3, PIP4K2A, MSH2, TMEM247, ATP6V1E2, CRIPT, RHOQ, PIGF, PLXDC2, EMSY, NEUROG2, LRRC32, MIR302D, MIR302A, MIR302B, MIR302C, MIR367, ZGRF1, LARP7, AKR1C8, WAC, TPD52L2, ABHD16B,
ST8SIA6, MIR647, MIR1914, UCKL1, MIR1243, KCNK9, DPY19L4, COX6C, LOC100129055, RGS22, MIR941-3, MIR941-2, MIR941-1, MIR941-4, DNAJC5, CTHRC1, TRAPPC9, FZD6, SEC61A2, ZGPAT, PRDM5, SPCS2, TASOR2, AKR1C4, SLC25A32,
CREM, MTDH, SLCO2B1, AGO2, KLF6, LINC00705, MANCR, PAPSS1, WNT11, LOC283214, TIFA, AP1AR, ALPK1, SNORD15B, SNORD15A, KLHL35, RPS3, MIR3151, BAALC-AS1, BAALC-AS2, SEC24B-AS1, FGF2, EPAS1, AKR1C3, SOCS5,
MIR548D1, MIR548AA1, SGMS2, B3GNT6, OMP, CAPN5, CFAP418, RPL30, SNORA72, MIR1973, RIDA, PITX2, GDPD4, DHTKD1, LRRC37A11P, ARFRP1, TNFRSF6B, DCAF13, RTEL1-TNFRSF6B, RTEL1, STMN3, ATP6V1C1, KCNQ2, MEIG1, AKR1E2,
AKR1C6P, KCNS2, LAPTM4B, C1QL3, SERPINH1, THAP12, MOGAT2, IL21, CETN4P, BBS12, PRKCE, IZUMO1R, MAP6, MYO7A, IL2, CUL2, GAREM1, BLTP1, ADAD1, CCDC88A, RNF19A, GDPD5, PITRM1-AS1, SMIM43, ANXA5,
PP12613, CCNA2, ERICH5, EXOSC9, ARSJ, BBS7, PITRM1, LIN28B-AS1, MAD2L1, SLEAR, FBXO43, POLR2K, TSKU, BAALC, ENPEP, TRPC3, NUDT6, PYCR3, TIGD5, PTDSS1, LIME1, SLC2A4RG, GUCY2EP, MYOZ2, PABPC1,
LEF1-AS1, ZFAT-AS1, HEPHL1, CYP2U1, HADH, POP1, AKR1C1, GSDMD, ENDOD1, NDNF, POPDC1-AS1, POPDC3, FAM241A, POPDC1, GPR83, WBP11P1, ANKRD49, MRE11, TRIM49C, UVRAG, EFR3A, PTER, ANKRD46, YWHAZ, USP35,
ZC3H3, CPQ, GFUS, GNAO1-AS1, ELOVL6, LOC283856, SPAG1, ZNF623, FRG2, MTNR1B, SEC24B, STAM, ARLN, USP53, FABP2, NAPRT, AKR1C2, OSR2, ACER3, AAMDC, EEF1D, MAFA, RHPN1-AS1, RHPN1, MROH6,
OSTC, ETNPPL, CLNS1A, AQP11, KLF10, RPL34, PAK1, TNIP3, SRSF8, COL22A1, TRAM1L1, MIR5680, RRM2B, OC90, HHLA1, ZBTB46, ANKRD50, AZIN1, MIR548A3, MIR4471, TRG-AS1

Low copy number (886):
DHX30 SBK1 NELL1 SMARCC1 SGF29 BZW2 GTF3C1 CLN3 NUPR1 IL27 SULT1A2 MIR1226 APOBR ERO1A BHLHA9 TRARG1 PRPF8 SCARF1 RILP MYO1C PITPNA-AS1 INPP5K MRM3 CRK DBIL5P
TLCD3A GEMIN4 GLOD4 PXT1 SUGP2 MIR4694 LOC100126784 MIR4486 DBX1 NAV2-AS5 HTATIP2 PRMT3 SERPIND1 FANCF CCDC179 GAS2 SVIP ANO5 MAP4K1 SLC6A5 UBE2MP1 CDCA2 XPO6 DOCK5 GNRH1
MAP4 SLC43A2 YWHAE HENMT1 PRPF38B EEIG2 VAV3-AS1 PRMT6 LIAT1 RNA5SP411 LINC02167 SNAP29 RPAIN C1QBP RABEP1 ARMC6 ZDHHC13 CRIPAK TACC3 SLBP TMEM129 FAM53A LOC100130872 RNF212 TMED11P
SPON2 LETM1 NSD2 METTL24 MYBPHL SARS1 CELSR2 PSRC1 TAF13 PSMA5 TMEM167B SCARNA2 GNAI3 CYB561D1 AMPD2 ATXN7L2 SYPL2 MIR197 GPR61 GNAT2 GPSM2 FNDC7 SPATA42 GSTM5 EPS8L3
GSTM3 ALX3 SLC6A17 UBL4B DRAM2 CIMAP3 CEPT1 LRIF1 CD53 KCNA3 KCNA2 SPTLC3 RYR1 KCTD9 DENND6B LINC00273 LOC100129138 PSMC6 STYX TAFA1 CAD GSTM4 RFLNB TXNRD2 RHOC
MOV10 TAFA3 PPM1J CAPZA1 BCL2L15 PTPN22 AP4B1-AS1 RSBN1 PHTF1 SLC17A6 LOC643441 AKR7A2P1 SLC16A1 LOC100130700 LOC146481 LOC283914 BLTP2 SDF2 RPL23A PROCA1 RAB34 SNORD4A SUPT6H SNORD42B ATG14
C1orf162 OVGP1 WDR77 ATP5PB RAP1A LINC01160 DDX20 INKA2-AS1 SLC25A42 MIR320B1 MAB21L3 ATP1A1-AS1 ATP1A1 E2F8 HIPK1 MAEA MIR942 VTCN1 TRIM45 TTF2 MAN1A2 NRAS CSDE1 SIKE1 NHLH2
BCAS2 DENND2C SLC22A15 UVSSA LINC01002 CDRT15 MGC12916 RBM15 CDRT15P1 COX10 KCNA10 CYMP LAMTOR5 PROK1 SLC16A4 LONP2 ELAPOR1 CFAP276 SORT1 AMIGO1 STRIP1 AHCYL1 CSF1 CTTNBP2NL MIR4256
STXBP3 CHI3L2 DENND2D ELAC2 WNT2B PGBP DCLRE1B AP4B1 ST7L TRIM33 TPTEP1 NBPF6 NUP88 KIR2DS4 CD2 CD58 NAV2-AS4 FGFR3 CTBP1-DT TSHB TSPAN2 SYCP1 PTGFRN CFAP52 AMPD1
SULT1A1 VANGL1 FGFRL1 SLC26A1 IDUA GAK MAGI3 PLPP2 ADAMTS9-AS2 MIR4731 COX10-DT SPAG17 MIR1288 SNORD65 SNORD49B SNORD49A UBB TRPV2 CENPV ZNF287 ZNF624 PIGL SNHG29 TENT5C CNTN4
GDAP2 WDR3 TIMM22 NR1H4 DOC2B MEIS3P1 ZSWIM7 ADORA2B CDRT4 DCUN1D2 NUFIP2 TBC1D26 CDRT15P2 TBC1D28 OR4F17 NCOR1 ADPRM MAGOH2P SCO1 MYH3 CHIA PRR14 CSRP3 FAM106C INKA2
CCDC144A SLC47A1 OLFML3 IRAK2 FOXO3B ZNF286B SACK1G FBXW10 TVP23B MAGI1-AS1 CASQ2 SPMAP2 PITPNA KATNIP LINC00670 LOC440600 LRRC75A KCNC4 ALDH3A2 PPP6R2 CDRT7 TTC19 TVP23C MIR4523 MYH1
PIRT TMEM238L TMEM220 CD101 GLP2R MAPK7 MFAP4 B9D1 RNF112 MIR1180 EPN2-IT1 ADORA3 SYT6 NGF TRIM16L MYOCD HS3ST3B1 PMP22 CLCC1 RSBN1L SLC5A10 MIR3183 MYH4 EPN2-AS1 TBC1D3C
SLC9D1 KRT16P3 KCNJ12 KCNJ18 PRPSAP2 MYH2 MIER2 CCL4L2 CCL4L1 DHX33 TEKT3 SLC47A2 AKAP10 ANXA10 CCDC144CP CDRT15L2 RBFOX2 DHRS7B CCDC144NL TAOK1 LRIG2 VPS53 MYH8 ABCB5 MYH13
DHRS7C TMEM175 DGKQ KCND3 CHIAP2 LOC100631378 FBXW10B EPN2 STX8 CCL3L3 CCL3L1 ULK2 NATD1 RCVRN RAB11FIP5 ZNF24 ZNF271P ZNF396 INO80C TFDP1 CCT4 FAM161A LGALS9B LINC02693 LOC1720
WDR47 MIR3975 MIR187 C18ORF21 MIR5192 PI4KA USP43 TVP23C-CDRT4 TMEM11 SNRPG SNRNP27 EMX1 SPR SFXN5 NFU1 FIGLA CLEC4F LOC100133920 MPHOSPH10 PAIP2B TLX2 LBX2-AS1 LBX2 PCGF1 DGUOK
MRPL53 CCDC142 MTHFD2 TTC31 DQX1 MOGS LOXL3 AUP1 HTRA2 DOK1 WBP1 TET3 BOLA3-DT MOB1A INO80B-WBP1 INO80B CCT7 PRADC1 SMYD5 NOTO TPRKB FBXO41 DUSP11 ACTG2 STAMBP
C2orf78 TGFA TIMCC NAT8B ANKRD53 TEX261 VAX2 OR7E91P CD207 MAPRE2 DTNA VAV3 BMP10 GKN2 SNORA70B AHSA2P GALNT1 DCTN1-AS1 DCTN1 WDR54 C2orf81 RTKN RAB1A SLC1A4 LGALSL
MIR4434 LOC339807 SLC39A6 ELP2 TMEM17 HS3ST3A1 TPGS2 NOL4 KC6 CSH2 B3GNT2 ARHGAP44 MIR4318 MIR3126 PIK3C3 NTNG1 C2orf42 ZNF638 TIA1 TMSB10 PPIAL4G RUMY4 ANKRD20A12P PCBP1 PCBP1-AS1
CYP26B1 LINC01816 PCYOX1 MXD1 ASPRV1 MIR4264 GMCL1 MIR5000 HK2 SLC4A5 M1AP SEMA4F BOLA3 REG3A REG1CP EGR4 NAT8 ALMS1 GCFC2 ATP6V1B1 NAGK OSBPL10 CTBP1 XPO1 MIR744
DEMA1 LOC339803 SANBR PEX13 FBXO48 SPECC1 LOC100506388 LOC653486 LOC644838 ETAA1 C1D MEIS1-AS3 LOC400958 CEP68 SERTAD2 MIR5583-2 MIR5583-1 ASXL3 SNORA36C GH2 POMZP3 LOC100133091 GBE1 ANTXR1 FUNDC2P2
SYT4 LOC100132215 OTX1 GFPT1 AKNAD1 ZNF397 ZSCAN30 EVA1A ZNF18 DNAH9 RERE ZNF286A PAPOLG REL-DT REL PUS10 ACTR3BP2 PLEK KIAA1328 MDH1 LRRTM1 APLF PELI1 MIR4778 CNRIP1
PNO1 AFTPH GSTM2 PSTPIP2 FAM133DP ALDH3A1 ACTR2 AAK1 UGP2 SLC14A1 TRABD2A SUCLG1 LOC90784 DBIL5P2 ANXA4 GKN1 USP34 DYSF BCL11A MIR4432 MIR4319 DNAAF10 PPP3R1 EPG5 HAUS1
CCDC178 LOC100630918 MAT2A GGCX REG1B ZNF423 MAP2K3 SIGLEC15 ARHGAP25 COMMD1 KCMF1 ARK2N EHBP1 MEIS1 HDHD2 ATP5F1A CHMP3 KDM3A CSH1 VPS54 DNAH6 MIR4779 TGOLN2 LOC284950 POLR1A
CAPG VAMP8 VAMP5 SH2D6 TMEM150A RNF181 C2orf68 ATOH8 SFTPB USP39 GNLY EXOC6B SNORD58C MIR1539 SNORD58A RPL17 SNORD58B C18orf32 RPL17-C18orf32 POLE4 REG3G SNORD94 PTCD3 IGSF3 ALMS1P1
GGT8P VPREB1 LINC00309 ELOA2 ELOA3DP ELOA3BP ELOA3P MCEE MIR4743 ACAA2 SCARNA17 LOC654342 IER3IP1 FAM157A MRPL35 ST3GAL5 ELMOD3 HOXB7 MIR4744 IMMT C18orf54 STARD6 ZBTB7C SMAD7 MIR3591
MIR122 NAV2 SERPINB2 HMSD MC4R SERPINB12 SERPINB13 SERPINB7 SNORA37 POLI VPS4B KDSR SERPINB3 RETSAT REXO1L1P MOCOS HOXB-AS3 HOXB6 HOXB8 ARK2C NARS1 FECH LIPG PMAIP1 ZCCHC2
BOD1L2 ST8SIA3 MECOM DYNAP LOC400654 CDH20 TXNL1 SERPINB4 PHB1 HOXB1 MIR10A HOXB5 HOXB3 HOXB4 HOXB2 NXPH3 CCDC68 RAB27B PROKR1 SERPINB10 MRPS7 MIF4GD GGA3 LOC100287042 LOC100505474
ZNF532 LOC100505549 LMAN1 GSG1L GRP RAX HOXB13 MIR3185 PRAC1 PRAC2 SERPINB5 MIR196A1 HOXB9 NGFR NOL11 SNORA38B MIR1203 SNX11 CBX1 NFE2L1 C17orf58 PIAS2 PRKAR1A CFAP53 CXXC1
MBD1 SPOP KPNA2 PHOSPHO1 FLJ40194 MAP2K4 TCF7L1 LINC-ROR NUP85 SUMO2 MAGI1 SPRED2 CPLX4 OACYLP SMAD2 TEPSIN NDUFAF8 CALCOCO2 GIP ATP5MC1 SNF8 UBE2Z MIR3065 MIR1250 MIR338
MIR657 PHLPP1 ONECUT2 MIR152 CDK5RAP3 COPZ2 BPTF MIR635 WIPI1 SNAR-H ST8SIA5 LOC440461 MIR4320 WDPCP NT5C ARMC7 AMZ2 CDR2L HID1 OTOP2 USH1G FDXR KCTD2 GRIN2C LINC01122
RIT2 SERPINB8 NHERF1 NAT9 MIR3615 CD300LF TTLL6 CEP131 GRAP IGF2BP1 MBD2 PVALEF ABCA9 RELCH ABCA8 MIR4524A MIR4524B ABCA10 ADD2 PNPO PRR15L SP2 GNGT2 ABI3 KCNJ2-AS1
KPNB1 TBKBP1 TBX21 JPT1 SLC16A5 MRPL58 ATP5PD OTOP3 FADS6 SLC38A12 ABCA5 RNF152 KATNAL2 SKA1 SEC11C RAB37 DYM ABCA6 SP6 LRRC46 SCRN2 MRPL10 MRPL19 KCNJ16 KCNJ2
LRCH2 MIR4529 MRPL45P2 SLC16A6 NPEPPS MAP2K6 ATP8B1 SLC38A10 ALPK2 LINC00674 REG1A B4GALNT2 RPRD1A MIR924HG SOX9 METTL23 MIR636 SRSF2 JMJD6 CD300A GPRC5C ST6GALNAC1 ST6GALNAC2 GAS7 SHISA6
GTF2A1L STON1-GTF2A1L OSBPL7 TNFRSF11A APOH ZNF652 CD300LB ARSG RHBDF2 PRPSAP1 UBALD2 SNORD1A SNORD1B SNHG16 SNORD1C SYNGR2 TK1 AFMID IL40 BIRC5 TMEM235 SOCS3 SSTR2 MYL4 AANAT
SPHK1 BTBD17 GPR142 DNAI2 RGS9 FLJ45079 MXRA7 VCF1 COG1 PRCD CYGB
